Organism: Drosophila melanogaster
Source: FlyBase phenotype annotations (phenotypic class, or the anatomical structure affected)

Genes whose perturbation gives this phenotype (1):
- comm (commissureless): comm<5> PMID:10769225

Phenotype: V neuron
A neuron that is one of the two anterior most VUM neurons, and develops from the VUM precursor.
Identifier: FBbt:00001590
Synonyms: V cell
Parent terms: is a larval VUM neuron
